# autosomal recessive spinocerebellar ataxia 12

Organism: Danio rerio
Source: Alliance of Genome Resources disease annotations
Evidence codes: IEA electronic annotation

An autosomal recessive cerebellar ataxia that is characterized by onset of generalized seizures in infancy, delayed psychomotor development with mental retardation, and cerebellar ataxia and that has material basis in homozygous mutation in the WWOX gene on chromosome 16q23.

Associated genes (1):
- wwox (WW domain containing oxidoreductase): implicated via orthology, IEA based on WWOX (Hsa), Wwox (Mmu)

Identifier: DOID:0080060
Synonyms: SCAR12; spinocerebellar ataxia with mental retardation and epilepsy
Parent terms: is a autosomal recessive cerebellar ataxia; is a intellectual disability; is a epilepsy
